smooth muscle tissue development
Homo sapiens, miEAA, miRPathDB GO Biological process mature

microRNAs (2):
hsa-miR-200c-3p, hsa-miR-9-5p
